# Mesenchymal cell, Uterus, Cervical cancer

Organism: Homo sapiens
Source: CellMarker 2.0
Tissue: Uterus
Condition: Cervical cancer

Marker genes (1):
- VIMENTIN: experiment (PMID 31409905)

Cell Ontology: CL:0008019
Papers: REX1 promotes EMT-induced cell metastasis by activating the JAK2/STAT3-signaling pathway by targeting SOCS1 in cervical cancer. Oncogene 2019 (PMID 31409905)
